# intralumenal vesicle formation

Organism: Drosophila melanogaster
Source: Gene Ontology annotations
Aspect: biological process
Evidence codes: ISS sequence or structural similarity

The invagination of the endosome membrane and resulting formation of a vesicle within the lumen of the endosome.

Genes annotated directly (1):
- Vps24 (Vacuolar protein sorting 24): involved in, ISS

Identifier: GO:0070676
Synonyms: endosome membrane budding
Parent terms: is a vesicle budding from membrane; is a endosome organization
